Set: amino acid catabolic process to alcohol via Ehrlich pathway (GO:0000947)
Species: Saccharomyces cerevisiae
Database: YeastEnrichr library GO Biological Process 2018
Set type: genes annotated to a Gene Ontology biological process

Genes (11):
ARO10 PDC1 PDC6 SFA1 THI3 ADH5 ADH3 PDC5 ADH2 ADH1 ADH4
